# UGGAUUU

Organism: Arabidopsis thaliana
Source: miEAA, miRBase Seed family mature

microRNAs (1):
- ath-miR5632-3p
